Set: mantle zone of r3Co
Species: Mus musculus (genes given as human orthologs)
Database: Harmonizome dataset Allen Brain Atlas Adult Mouse Brain Tissue Gene Expression Profiles
Set type: tissue
Association: gene-tissue associations by differential expression of gene across tissues
Measurement: gene expression by in situ hybridization

High expression (1110):
FOXD4, PTPN6, MYH14, CDH3, MEX3A, KLC3, OCLN, ST7, S1PR3, ACER2, LPP, FIGNL1, TEDC2, CRYZ, CA7, SPRR3, NSUN5, FMN1, ARHGEF12, PYGM, EEF1AKMT2, CDC40, PGGT1B, MCRS1, CDC37,
OSGIN1, NRARP, HMCES, TBC1D7, SVEP1, SNX24, ACKR5, CYP4F12, ARMH3, UBE2D2, GLDN, CCDC126, APOM, ZDHHC5, NDUFC2, AP5B1, CKB, DNAJC15, KIAA1614, KCNK18, LPXN, ATP5MG, CD28, RHOQ, TWIST1,
INHBB, TSSC4, CCDC117, RNF207, PCGF1, SYNRG, TSEN54, TXLNA, MAFB, MSANTD4, DTX2, MORC1, ZFP36L1, ZNF790, C8B, SOAT1, CHRNA9, DVL3, FZD9, PTH1R, ESAM, AP5S1, YAP1, MS4A3, EDAR,
POU2F3, ZNF488, SMC1B, LGALS3, TEK, KYNU, STXBP3, SLC36A3, PIEZO2, CROT, WHRN, TLE3, MREG, MRPL13, RAD23A, GSX1, OTUD7B, KANSL3, ADGRG3, WDR86, NRM, ATAD2B, SEMA7A, COX6A1, PRXL2C,
GGH, ADGRG4, NPR3, PSMD12, CSRNP1, SPATC1, TERB2, COX4I2, KRT23, GNAT3, IGFBP2, TERT, WDR76, CWC22, ATP5PD, TMEM120B, ACSM2A, ELOVL2, DENND10, SLCO4A1, ADGRA2, RIBC2, LSAMP, OR51S1, LRRC8A,
DHRS3, RTL4, RIMKLA, CLDN1, CENPH, PAQR4, OOEP, CCDC85A, WDSUB1, LMAN2, VSX1, CCDC63, C5orf52, ING3, CXCR5, C3orf18, POLD4, CKM, FCER1A, TMEM98, DELE1, ATL3, RBMX, SLC25A31, ZYX,
HSD17B12, STARD13, OTOL1, FKBP7, MRS2, STYK1, ARHGEF19, CYP27A1, LDAF1, ALPL, CHCT1, RASGRP4, DHPS, ITPK1, P2RY13, DHDH, CYP20A1, PITRM1, ADGRF2P, CNOT1, XKR8, VWA5B1, NNMT, TAF6, SGMS2,
PYCR3, TRPM3, C1orf115, GAS6, TDRD9, SULT1C2, RANBP10, ZNF267, CEP70, OR52J3, GRXCR2, GRK2, NFYA, ADSS1, ANAPC11, FBXL9P, SF3B5, MUC6, CLDN2, NPHP4, LOC100130301, LGMN, YAE1, EPN3, FADS3,
HPGD, RHBDF2, PTAFR, SSC4D, MTRES1, LCORL, MRPL17, RENBP, STK24, CHST14, SAXO2, NAALAD2, TP53BP2, REC8, TMEM69, NDP, C1RL, COL9A3, TAX1BP3, KCNE2, CUL5, UNC13D, CYSLTR1, RHOT2, ETNK2,
CLMP, CDH17, SLC46A1, GPR119, CRYBA2, CTNNA1, MTHFD1, ARID5A, SEPHS2, BOLA3, CFAP298, ATP1B2, NOL10, RBM15B, TPT1, PLAG1, KCNQ4, KDM6A, GLB1L2, DCTD, ADCK2, ZCCHC8, C1QTNF5, LRAT, GZMA,
IL6, SERPINF1, OLIG2, EIF2B4, CIMIP5, BZW2, TPCN1, TMEM186, ESRP1, BIRC5, TRPT1, GOSR1, REX1BD, CLEC12B, MCUR1, HES2, YIPF6, FGD2, VSIG10, FBXO40, MAD2L2, POLR1E, SLC35G1, F2, DAZ2,
ATP6V0A2, F11R, MDGA1, NOL8, XCL1, METTL23, IGFBP7, EMX2, SLC16A9, ENPP2, RDH5, NAF1, ROPN1L, F13A1, FAF1, PGPEP1, PRELID2, FBLN5, TOR3A, PPP1R13B, ADGRF3, NOTCH2, SPRYD4, STON1, PKN2,
ECRG4, SCNN1B, HSPBAP1, ADRM1, HIC1, HEMK1, SSPOP, CHRAC1, ANXA9, PPP6R3, STAC2, CNTN5, SOSTDC1, PCOLCE, TRPC5, DPPA5, ELOVL5, PLPPR1, ANTXRL, RPP25L, LAPTM4A, PBXIP1, LCP1, PIR, NIBAN2,
RBP1, CUL2, PDSS1, ID1, MMRN2, CCPG1, ACTR6, CNOT9, OTX2, SLC25A20, NAT2, EPS15L1, NFE2, PPARG, SSH2, MTHFD1L, PEX10, SIRT5, ESM1, TMEM154, THYN1, GOLGA1, CFAP91, SLC26A2, TAX1BP1,
MID1IP1, FMO4, LIFR, ZNF367, FGF1, TRPV4, PICALM, OR6K2, DDX60, ANXA5, NRTN, TCIM, DOCK2, BBOF1, RGS1, LPAR2, SYPL1, IFNE, FH, MICALL1, AQP5, C16orf90, BMP6, TEX13A, COL8A1,
HP, CYP2F1, TSFM, CD226, DQX1, MR1, GLMP, CD164, GSX2, NUDT9, C12orf71, NUDT21, CLEC6A, SF3A1, POU2F1, MFAP4, ZNF175, OCA2, ZNF627, FBXL21P, MRPL47, SERPINB9, CCR5, SHMT1, MRC2,
MGAT3, DYNC1I1, PLA2G10, CD82, PPM1B, SOX6, WNT11, EFNB1, OR51B6, EOGT, RXFP4, ARL4D, TMEM232, PRMT3, GPR108, GEMIN6, LPAR4, KYAT3, WLS, WFDC2, RASSF8, PVALB, CSRNP2, DHX29, VCAM1,
P4HA2, RTEL1, SCRT1, CD200R1L, EZR, MRPS21, RPTN, SH2D4B, PLBD2, FZD4, UQCR11, TCN2, SSTR3, PHPT1, SLC2A10, ZNF317, ACE, PAG1, HOXA9, TBX10, SLC29A4, TRAF2, SLC24A5, ABCA4, CFAP263,
BAMBI, ALKBH5, ZNF354C, CFAP57, MPPED2, BAX, EIF2A, EDF1, SIRT3, CAB39L, BFSP2, CHGB, FOXC1, ZNF717, FOLR1, SUSD6, TMEM108, DMRT3, ARHGAP33, NOL12, PHKB, ELF2, SOS1, PACSIN2, CCL20,
MRPL1, BRPF1, CARD9, SLC25A19, POMC, NAAA, PRXL2A, CXCR6, KLRB1, ALS2CL, TMEM120A, SLC6A17, LIM2, TRMT5, FADS6, TEAD1, ASB11, ICOS, EBNA1BP2, TMEM26, MAPKAPK2, DCTPP1, RPS10, CCR6, SUV39H2,
FBXW8, LTAP1, MTRR, ANKRD40, RFC2, STRA6, C2orf42, CFAP206, HIGD2A, ATAD3A, F5, EPHX1, TRNAU1AP, ACOX2, SLC2A5, LRRC32, HOXB9, JMJD8, CCDC171, PRELP, SNAPC4, PIPOX, TAS2R39, BCAM, TRIM37,
IGF2BP2, ABHD3, EHD4, PITX3, COX6B2, PSAP, DMC1, DTD2, NGFR, TP53INP2, ZNF416, SCYL1, CXorf65, ETV2, UCHL5, LRRC1, ATP5F1A, PHLDB1, LOC102723545, TFAP2A, FBLN7, KANK2, COL27A1, GPR150, ECM2,
AADACL4, ANKS1A, SPHKAP, ANKRD29, ZNHIT6, MLLT1, GOLIM4, ADGRG7, POLR3E, COL8A2, SERPINH1, BHLHA9, RFX2, MELTF, PUS3, FANCG, P3H2, C12orf42, R3HCC1L, TAS2R46, MPP7, LRRC39, SYVN1, EHD1, TUBE1,
MAP3K14, SPMIP3, CASS4, SNAI1, ELK3, SDR9C7, CLU, HIGD1B, ITGB8, LSMEM1, AGAP3, ASPRV1, ADGRA3, STK32B, EIF2AK2, ANKIB1, TAS2R14, C15orf61, FERMT1, JHY, MYH11, KCNK13, FAM216B, WDFY1, ADARB1,
RCN3, PLA2G2F, SAA1, FOXD3, ADAM2, GGACT, IL17RD, TAS1R2, MAP4K1, CYP4A22, DGKK, SLC12A2, FAM219B, LYRM9, ADRB2, VEGFA, TRIM3, MRPS12, EIF2S3, DRC9, LOC81691, MTUS1, OTOG, CPNE3, DIPK1C,
MRPS24, PLA2G7, TNFSF12, WDR36, RABEP2, NCKAP5, TNFRSF17, CDC34, PTAR1, C1orf21, GNG5, ADAMTSL5, SHROOM4, TNS2, ZUP1, COTL1, NAGPA, MYO7A, PSMC1, LIF, SBSN, SYCE3, HSD17B10, GCKR, LRRC59,
OR6A2, RHPN1, COL4A6, DDAH2, SLC25A3, TTLL3, RUSC2, VWA3A, NFIC, ZFP28, TIMD4, DNAH10, MYBBP1A, FLII, SGK1, PXMP2, ZNF804A, UBXN7, CDO1, HDLBP, MAGEB1, CYYR1, UNC119B, PRICKLE2, ENG,
CD74, COX4I1, CCL13, MIGA1, ZBTB7A, C8orf82, NEU1, VARS2, EPX, TAF4B, ATF6, MXRA8, ETFA, APEX2, SLC22A4, CEP295NL, C6orf136, ZBTB48, ACY3, RAI2, WIPF1, VPS37B, SLC5A6, ADCY8, SEC11C,
L3HYPDH, NABP2, S100A8, ELMO3, COPE, HOMER3, RHOG, CCDC157, NR1D2, LRRC26, HS3ST1, RBM38, SLC12A7, PLA2G4D, SOST, ENPEP, ASB2, RPS6KA1, RPAP2, NUP210, BLNK, RCOR1, PCF11, ADAM21, GATA4,
OR52B4, MZB1, SMPD1, SMC6, INCENP, UQCR10, ATP2A3, CD22, HEY2, FOXJ1, PLBD1, SLC16A4, KCNJ10, SELENOT, PRR15, MMS19, ELOA, FAM234A, TRPC7, TRPC4AP, TLX1, GYPC, DNAJC5G, SDS, TRIR,
IL1A, AUH, SLC39A12, TMEM234, MICALL2, NPC2, AOX1, PIGF, UFM1, TMC5, USH1C, RALGAPA2, ERBIN, MIOS, NIFK, NOTCH3, ENTPD2, GID8, KCTD8, TTR, STIM1, A4GNT, RADIL, KPTN, CLEC16A,
MCEE, SHPRH, BDKRB1, MED12, SORBS3, MRGPRX3, DAAM2, XYLB, RBM47, VNN1, HMGCS2, EPM2A, CCNI, PAICS, ZNF780A, PARD3, GBP2, EXTL2, CNTFR, EMILIN3, PCNA, ATP4A, GTF2E2, GPRC5C, NCR1,
TBC1D1, BICC1, POLE2, ZBTB46, SH3BP1, TRNP1, CTR9, NELFE, CDH15, TRAF3IP3, FAM78A, ST6GALNAC2, BNIP1, LMX1B, FUNDC2, DMGDH, HOGA1, ATP5MC3, BTF3L4, SLC39A2, TBC1D9, TMC8, PDIA4, TSSK3, IMPG2,
ANK1, UBE2T, COX7A1, BCL6, PGBD1, CYB561, KRT18, GLIPR1L2, DNAJC19, EDA2R, ARMH4, SELENOO, FRMPD1, EPAS1, NUMA1, CDK5RAP2, GRIN2C, IL2RB, BUB1, ME2, CCDC14, MYO1C, FABP2, ETV6, CDC42EP1,
GPX6, RRP36, MANSC4, CCR3, CHD7, ATG2A, KCNK7, STX18, MGMT, BLVRB, TBXA2R, ASTN2, ST3GAL3, MORC2, TTC24, GHSR, LURAP1, FADS2, STEAP4, RAPGEF3, SLC26A6, CTSC, NCOA2, ERCC6L, RPL18A,
MMP24, TP63, ETFRF1, SLC15A3, CDKN1A, FOXD1, TTC21A, AXL, TSPAN8, GRB14, SCG3, NOP53, PCBD2, PDZRN4, NDUFA2, NLE1, BOC, SRGAP2, TCP11L1, DHRS1, BORA, PTHLH, OR51T1, TJP2, ARHGEF6,
HSF2, FKBP5, IQCE, LRWD1, SDR39U1, HOXC5, FAM117A, DSTN, SFXN5, CD6, PABIR1, IQSEC3, HEPH, STK17B, NRXN1, SLC22A14, ACO2, MPC2, PRPF4, LCOR, FBXL15, TMEM100, KLHDC7A, PPM1J, TRIM35,
MEF2B, BACC1, ANAPC13, CD300E, MGP, SREBF1, TTC39B, SLC7A10, HIF3A, CHCHD10, CTSV, BNC2, MATN3, DNAH7, LRRC49, CST9L, TBX20, PSD2, CCR1, SNTA1, AIFM3, TULP1, GRID2, LOC100507656, CABP2,
ZZEF1, GJA5, EEF2, RRH, ADA, SHCBP1L, RNFT1, ARMC7, CNN3, MAPK15, ITIH2, TXN, ZCCHC4, PDS5B, SULF1, SDF2L1, ANGPT2, DHRS7, FOXP3, ODAD1, FANK1, TFPI2, COBLL1, ZNF474, TYMP,
NEK2, TNMD, LDHD, ASIC1, RABAC1, GUCA1B, GNG13, BANF2, TNS4, XCR1, PHACTR2, ESRRB, NRAS, GDF7, LRRC14, STRC, KLK7, EFR3B, C6orf47, DENND2B, FOXR2, MRPS18B, CRB2, ST13, FAM120A,
TMEM95, ARHGAP25, SPP1, ASPH, NUDT7, POLR3C, ZNF473, MALT1, NDUFS1, TMEM50B, ZC3H4, NREP, PSORS1C2, IL6ST, ZNF521, CBLN4, CACFD1, PDLIM4, IFFO1, MYOF, TAS2R40, SLC9A5, STAP2, SOWAHB, KRT4,
ZNF383, SNX27, GUSB, UQCRHL, ODF2L, FGF6, OGDH, ST3GAL2, PAFAH2, WASHC1, ZNF616, PSMD10, INPP5J, RPGRIP1, UBE2F, GPN2, NEUROD1, HNRNPA2B1, RINL, ALDH7A1, NCAPD2, KCNE4, JMJD6, MPHOSPH10, BCAN,
MMP14, TGFB3, PRLR, ZDHHC6, MAN2B2, CCDC60, BNC1, DTNA, FGD4, MPP3, WDR55, LONP2, TPK1, INPPL1, CYSRT1, TTLL5, SNX5, XRCC6, PDGFA, FOXI1, SDF2, ACAD8, SPTLC1, NFKBIE, GCK,
CCDC33, HPD, PHF23, FAM174C, CISD1, LRRC10B, FGF5, ABCA8, SH2B1, MYADM, LIAT1, SUOX, S1PR2, MLPH, COX7A2L, SYNE1, TLL1, TGFBRAP1, CAPRIN1, TSPAN33, ITPRIPL1, GLTPD2, HPS4, RAP1GAP2, DPF3,
POMGNT2, ATP2C1, SOX13, PTCD3, BOP1, DNAJC1, MAPK1IP1L, TMEM39B, ZNF174, GPR174

Low expression (490):
LOC100505767, HELT, HJV, CEMIP2, RHBDL2, TXNDC17, SACK1B, RDH16, MYH13, PRKG2, PKD1L1, ZFP1, WDR72, MID1, AGO2, DCX, FGF23, CIDEA, QRICH2, ZNF407, SLC25A29, ALX3, CASP6, GALNT5, AKT1S1,
GPER1, FAM76A, VIP, EHD2, HPF1, IFT54, POLA1, DLX6, PILRA, AFF4, SACK1F, FUBP3, SELP, TRPV1, TMEM79, VEZF1, ENTPD8, NTN3, VCPKMT, TAFA5, CREG2, ACAP2, ASF1A, LRRC72, WRNIP1,
ZFP57, COMMD1, RTL1, INTU, EFNA4, LRFN3, SEC61B, SPINT4, DCC, ADH4, ADGRF1, TMEM131L, ORMDL1, HDGFL3, DGUOK, NOD1, CD79B, GDPD3, DUT, GPR83, FBXO10, CNGB3, CDCA4, COG3, SPRED3,
MAGOHB, SPACA7, USP27X, RBBP9, FBXW11, CYB561D1, JPT1, SLC27A3, CLCN1, LZTS3, ARNT2, SH3GLB2, PTPN1, PCNP, B4GALNT2, TENT5A, GDF15, ALDH3B1, NR0B1, UBALD1, MRM2, MED1, PLPP2, SLC1A4, NHLH1,
UBE2Q2, OMP, RTKN2, NGB, TMEM50A, EFCC1, GOLGA5, CHSY1, B3GNT1, PTOV1, TTC7A, RUNX2, TFE3, NXPH2, ATP8A1, FTMT, MMD2, HOXC8, UNC13A, RAB26, MEOX2, TNFRSF13C, SNAPC2, TLL2, PTPRO,
PCDH19, CLCN2, CD80, DERA, ENC1, PTPRG, PGAM5, ARL16, SGSM2, LRRC63, GNG4, FAM228A, CMTM2, DCP1B, OR1Q1, USP6NL, TNFRSF19, NT5C1B, GNGT1, SPRN, XPNPEP1, ZFR2, FBXO25, RHOV, RAD1,
TMEM82, L3MBTL1, TNFRSF11A, GK2, IL33R, TAC3, HNRNPAB, ZNF513, CHMP1B, HAUS6, WIPF2, ZMYM2, FSCN1, DPYS, ADGRG6, GARNL3, ATP2B4, ADGRA1, RERG, NT5C, SEZ6L, GGCX, TIMCC, SYNPR, JAG2,
GJB3, PTP4A1, GNGT2, AIPL1, PTPRU, COLEC10, SIGIRR, SPMAP2, MECP2, NFKB2, RPL21, SLCO4C1, RPS6KA4, LPCAT1, CRELD2, LAMA4, MED11, PNRC1, FNDC9, SMURF2, YTHDC2, TYW3, RASGEF1A, VSTM2B, NCOA5,
SAG, TACR1, CGA, ZNF569, GRB2, PPP1CB, CDH10, SPOCK3, STRN, C1QB, SETD1A, ARVCF, GPM6A, GPC2, CRPPA, LNPK, MID2, ATR, HERC4, CSMD1, NPTX2, ZNF773, LIMCH1, VAMP2, SCN2A,
GPD2, PAMR1, MBOAT7, PCDHA11, NFRKB, ZMYM6, UVSSA, PPEF1, NOPCHAP1, CHFR, AGBL2, ASB7, TYMS, AGL, CLSPN, NSF, SF3B1, VAPA, CNN2, GABRR2, BTN2A2, CCDC51, GINS1, CGGBP1, CYB5A,
PTBP2, BCR, DONSON, RBM22, HIKESHI, SCN4A, SPPL3, TPO, SPDEF, PKMYT1, TCERG1L, MYEF2, TYR, BRD1, ASB4, MS4A8, ICA1L, SRSF3, SIM2, CFP, TOR2A, CFAP20DC, NDC1, NSD3, PCDHA3,
RGS9, PDPK1, HSD17B6, CST6, MAPKBP1, GPR55, CIB2, RNF166, GPR107, IL17D, DDOST, BRD3, FAT3, P4HTM, EPB41L4B, FOXJ2, RAD17, ABI2, LMOD3, FAM120C, HSPA1L, TET2, IGBP1, STARD4, NXPH1,
TRIM50, DBNDD2, L1CAM, CALCR, S100A4, FCRL5, KCND1, PDE8B, COA8, FARSA, SLC24A3, PARVB, SEMA4B, OLFM2, CSPG5, CPNE1, BPIFA3, HGF, PSD, PKIA, GATA1, SUSD2, NPHP1, GAPT, NUB1,
TRIT1, BBS4, BANK1, GNAO1, RXFP3, RBM12B, EDN2, UPF3B, SSBP1, CCL5, BOLL, PRRC2B, AVPR1A, MRGPRE, CCDC125, CCER1, ANKRA2, GET1, BLOC1S6, TLE2, KMT2E, FAM216A, CCNC, COX17, N4BP1,
SET, PRG3, TFAP2C, SPRYD7, PPP3CA, RAPSN, SMARCA1, SDF4, TRAF7, ZNF628, GCC1, TCF3, SLC25A14, OSCP1, SUSD3, SPATA32, HTT, NLGN1, ATPAF2, REG3G, PIANP, TMEFF2, PTPN14, PLEKHS1, CTDP1,
CTNS, BCL10, FBXL2, GPRASP3, SLC22A1, NEIL2, ALG5, SNRPD3, ERN2, SNCAIP, NXPE2, ADAMTS13, FAM50A, ESR1, MRPL50, PPP1R21, SPIDR, NPY, DOK2, TMEM87B, PNCK, FUT7, GPS1, FARSB, ABI1,
CWH43, USP12, NGF, CDK2AP2, OTOS, SYF2, EPHA3, GPR146, ZNF579, HMMR, OR6N1, SRSF1, CACNA1B, ARHGAP39, YY1, KNTC1, RAB3GAP1, BMPER, ZNF32, DNAAF5, VGF, HPCAL4, GPX5, FBXW2, TRERF1,
LRRC47, UBE2D3, SNRPA1, PHKA1, NUP160, AKNAD1, CPXM1, LRTM2, SHC3, ADCYAP1R1, EIF3E, SERPINA11, KAT7, CNNM1, FLT3LG, ASTN1, TTYH3, RTF1, PAK6, ESD, C19orf53, SLC5A12, ATP6V0E2, JCAD, LY86,
PLAUR, NEIL1, WIPI2, RALBP1, TOP3A, CAMKK1, SMARCA4, MORN4, PNLIP, WAC, MOSPD3, PTK6, RGS20, ANAPC7, SEMA4A, DUSP11, NUP205, SETD5, DRD2, LRRC15, CDH16, CST11, PRPF3, ZNF771, LSM12,
SHISA9, DUSP22, RNF214, ECD, RASAL1, PRKCE, AATF, SREK1, CRB1, AK2, KCNH7, LY6H, KIF24, IFT140, OR51I2
